Compound: diazepam
Species: Homo sapiens
Database: DSigDB
Evidence: approved drug, PubChem bioassay activity

Targets (23):
- GABRB2 (gamma-aminobutyric acid type A receptor subunit beta2): Ki 0.012 uM; Ki 0.014 uM; EC50 0.085 uM
- GABRB1 (gamma-aminobutyric acid type A receptor subunit beta1)
- GABRA4 (gamma-aminobutyric acid type A receptor subunit alpha4)
- GABRE (gamma-aminobutyric acid type A receptor subunit epsilon)
- AR (androgen receptor): Potency 15.7197 uM; Ratio Potency (uM) 23.0734 uM
- GABRA5 (gamma-aminobutyric acid type A receptor subunit alpha5): Ki 0.011 uM; IC50 0.017 uM; EC50 0.045 uM
- NR3C1 (nuclear receptor subfamily 3 group C member 1): Potency 13.4481 uM; Potency 27.954 uM
- GABRB3 (gamma-aminobutyric acid type A receptor subunit beta3): Ki 0.0066 uM; Ki 0.011 uM; Ki 0.013 uM; Ki 0.014 uM
- ATAD5 (ATPase family AAA domain containing 5): ATAD5 Potency (uM) 24.6377 uM; ATAD5 Potency (uM) 53.2322 uM
- GABRG3 (gamma-aminobutyric acid type A receptor subunit gamma3)
- GABRD (gamma-aminobutyric acid type A receptor subunit delta)
- GABRA1 (gamma-aminobutyric acid type A receptor subunit alpha1): Ki 0.012 uM; Ki 0.013 uM; Ki 0.014 uM; EC50 0.085 uM
- ADORA3 (adenosine A3 receptor): IC50 0.012 uM
- GABRG1 (gamma-aminobutyric acid type A receptor subunit gamma1)
- GABRA3 (gamma-aminobutyric acid type A receptor subunit alpha3): Ki 0.014 uM; Ki 0.015 uM; Ki 0.033 uM; EC50 0.131 uM
- ESR1 (estrogen receptor 1): ER Potency (uM) 23.7101 uM; Potency 23.7101 uM
- GABRA2 (gamma-aminobutyric acid type A receptor subunit alpha2): Ki 0.0066 uM; Ki 0.02 uM; Ki 0.033 uM; EC50 0.035 uM
- ALB (albumin): Kd 24.5471 uM
- GABRA6 (gamma-aminobutyric acid type A receptor subunit alpha6)
- GABRP (gamma-aminobutyric acid type A receptor subunit pi)
- GABRG2 (gamma-aminobutyric acid type A receptor subunit gamma2): Ki 0.0066 uM; Ki 0.011 uM; Ki 0.012 uM; Ki 0.013 uM
- ORM1 (orosomucoid 1)
- GABRQ (gamma-aminobutyric acid type A receptor subunit theta)
